microRNA set: polysome (GO:0005844)
Species: Rattus norvegicus
Database: miEAA, GO Annotations indirect mature

microRNAs (13):
rno-let-7b-5p rno-miR-378a-5p rno-miR-382-5p rno-miR-129-5p rno-miR-223-3p rno-let-7c-5p rno-miR-92a-3p rno-miR-320-3p rno-let-7d-3p rno-let-7i-5p rno-miR-185-5p rno-miR-138-5p rno-let-7a-5p
